GO term: malonyl-CoA biosynthetic process
Species: Caenorhabditis elegans
Database: Gene Ontology annotations
Description: The chemical reactions and pathways resulting in the formation of malonyl-CoA, the S-malonyl derivative of coenzyme A.
Identifier: GO:2001295
Synonyms: malonyl-CoA anabolism; malonyl-CoA biosynthesis; malonyl-CoA formation; malonyl-CoA synthesis
Parent terms: is a acyl-CoA biosynthetic process; is a malonyl-CoA metabolic process
Aspect: biological process
Evidence codes: IEA electronic annotation

Genes annotated directly (2):
- pod-2 (acetyl-CoA carboxylase;biotin carboxylase): involved in, IEA
- T28F3.5 (acetyl-CoA carboxylase): involved in, IEA
